Organism: Homo sapiens
Source: miEAA, NPInter mature

microRNAs (26):
hsa-miR-1287-5p hsa-miR-875-3p hsa-miR-338-3p hsa-miR-3140-3p hsa-miR-3190-5p hsa-miR-1243 hsa-miR-4310 hsa-miR-508-3p hsa-miR-1285-3p hsa-miR-548o-3p hsa-miR-1323 hsa-miR-4289 hsa-miR-1206 hsa-miR-4307 hsa-miR-548a-3p hsa-miR-612 hsa-miR-548e-3p hsa-miR-126-3p hsa-miR-33a-3p hsa-miR-34a-3p hsa-miR-1299 hsa-miR-1246 hsa-miR-219a-1-3p hsa-miR-548f-3p hsa-miR-516b-3p
hsa-miR-518c-3p

microRNA set: TMEM176B
